GO term: protein localization to chromosome, centromeric region
Species: Nakaseomyces glabratus CBS 138
Database: Gene Ontology annotations
Description: Any process in which a protein is transported to, or maintained at, the centromeric region of a chromosome.
Identifier: GO:0071459
Synonyms: protein localisation to chromosome, centromeric region; protein localization to centromere; protein localization to chromosome, centric region
Parent terms: is a protein localization to chromosome
Child terms with annotated genes: protein localization to kinetochore (4)
Aspect: biological process
Evidence codes: IDA direct assay

Genes annotated directly (1):
- CBF1 (Cbf1p): acts upstream of or within, IDA PMID:11438645

Further genes annotated to more specific terms (4):
CAGL0E05720g, CAGL0I07029g, CAGL0I09064g, CAGL0M07898g
